# BACH1 (BTB domain and CNC homolog 1)

Organism: Homo sapiens
Source: UniBind robust binding sites
Method: ChIP-seq peaks with a well-placed motif match, within 1000 bases of a transcription start site; from most of the collection's experiments

Genes with a site, most supported first (1088):
RN7SL371P, AC114489.1, RPS8, AL592166.1, SNORD55, NRDC, ORC1, PRPF38A, ENSG00000224493, RABGGTB, SNORD45C, GCLM, AHCYL1, BCAN-AS2, SPTA1, Z97198.1, ENSG00000232296, LINC02608, LBR, AIFM2, ENSG00000231471, ANXA7, GHITM, AL603756.1, TIAL1,
PRADX, MIR6073, UEVLD, SPTY2D1, HTATIP2, FOSL1, CLCF1, ENSG00000256514, AP003419.3, GSTP1, CREBZF, OR8B4, ENSG00000229386, ENSG00000255966, MIR200CHG, GABARAPL1, STYK1, ENSG00000274823, ENSG00000278400, TBK1, AC135279.4, MDM2, MAP1LC3B2, AC084018.2, UBC,
MIR5188, ENSG00000279283, SPART-AS1, SPART, PRECSIT, SLC7A8, RNU6-1138P, EGLN3, PSMA3, SLC38A6, ENSG00000258689, MIR4710, PRC1-AS1, UNKL, ALDOA, AC093512.1, AC026471.4, LOC388282, NQO1, NQO1-DT, ENSG00000278862, OSGIN1, NLRP1, RFFL, DBF4B,
PSMC5, FTSJ3, MAFG, MAFG-AS1, MILIP, TEX19, USP14, DLGAP1-AS6, GNAL, AP005137.2, FECH, ENSG00000276397, MIDN, ENSG00000288704, KEAP1, AC010504.1, SLC1A5, AC026803.2, CLIP4, RNU6-634P, ENSG00000235035, AC017002.6, TMEM37, RNU4ATAC, ENSG00000265451,
AC068282.2, LOC105373682, SRXN1, UBOX5, FASTKD5, ENSG00000235214, AL161937.1, LINC01275, LINC01270, ENSG00000156273, AP001053.1, RHBDD3, EWSR1, Z82244.2, Z82244.1, PRR5, SH3BP5, ENSG00000226427, LRRFIP2, DDTP1, NXPE3, AC096992.2, ABCC5-AS1, ETV5, SLC26A1,
SH3TC1, SLC7A11, LINC02226, MIR4458HG, AC091965.1, LOC100419318, AC123595.1, AC123595.2, LUCAT1, Metazoa_SRP, ENSG00000288758, VTRNA1-1, ENSG00000292256, VTRNA1-2, VTRNA1-3, ENSG00000289702, SQSTM1, H4C8, ENSG00000289447, MDC1, TUBB, ENSG00000289637, FKBP5, Y_RNA, LOC128092246,
GCLC, DST, BEND6, ME1, NDUFAF4, ENSG00000287933, TPD52L1, ENSG00000288551, ENSG00000289851, LPAL2, GPR146, IL6, IL6-AS1, PURB, AC004854.2, ZNF3, ENSG00000290116, IFRD1, CAV2-DT, LINC-PINT, MKLN1, ENSG00000288997, AC079200.1, TDH-AS1, LINC02849,
ENSG00000253669, RN7SL329P, TXN, AMBP, PIR, IKBKG, AL354956.1, PRDX1, TTC39A, CC2D1B, AL513218.2, EVI5, AL162591.2, Z99943.1, ENSG00000250762, LAMC1, CAPN2, GUK1, ENSG00000289994, ENKUR, HK1, PSAP, ASCC1, ANAPC16, DUSP13B,
ZMIZ1, ZMIZ1-AS1, IDE, KIF11, JAKMIP3, AC131934.1, SLC3A2, RBM4B, KDM2A, AP001267.4, AP004609.1, HMBS, OR8F1P, OR8G2P, ENSG00000290695, AC023510.1, RPAP3, ENSG00000257433, KMT2D, TUBA1C, ENSG00000258101, PTGES3, RNU4-65P, ENSG00000286021, SLC41A2,
AC009731.1, PSMD9, ENSG00000256950, AC069503.4, LINC00426, ENSG00000288767, LINC00563, ABHD4, AC243965.2, KTN1, LOC100419503, ENSG00000284959, AL136040.2, GTF2A1, GTF2A1-AS1, ENSG00000287663, AL356017.1, ENSG00000259775, KLC1, EMC4, NR2F2-AS1, AC087190.2, AC130651.1, AC099482.1, SULT1A1,
ADGRG1, PSMD7, PSMD7-DT, DYNLRB2, ENSG00000259867, ANKRD11, MIR22, ENSG00000263370, BLMH, PSMD11, HOXB3, AC103702.1, AC027801.3, PRPSAP1, MFSD11, SRSF2, MIR636, BAIAP2, NPLOC4, TSPAN10, ASPSCR1, ENSG00000262001, PIAS2, KATNAL2, ENSG00000266304,
GDF15, GATAD2A, ENSG00000288919, PLD3, ITPKC, TMEM18, MIR3681HG, ENSG00000290030, RNU6-951P, LINC02613, LINC01914, MSH6, ENSG00000226756, SFXN5, RPSAP28, ST3GAL5, LIMS1, AC104653.2, LRP1B, NFE2L2, TUBA4A, TUBA4B, PSMD1, HM13-AS1, SGK2,
SPATA2, ADRM1, CYYR1-AS1, ENSG00000237945, PLA2G6, LOC124905134, ITPR1, CCDC12, NBEAL2, AC134508.2, ZBTB20, PCYT1A, NAA50P2, LINC01258, LOC101928893, SEC24D, IL15, GNPDA1, ENSG00000253428, MIR4645, ENSG00000271361, ENSG00000288612, H4C2, ZSCAN31, BRD2,
AL645941.1, SRPK1, HSP90AB1, SUPT3H, LINC01564, IMPG1, LINC02542, RPL7AP37, LINC02539, LOC102723690, MICALL2, ENSG00000225981, AC006483.2, EPDR1, ZNF713, YWHAG, ASB15, ENSG00000272661, RHEB, LINC01287, LMBR1, BRF2, GOLGA7, NSMAF, STAU2,
RPL5P24, ENSG00000253227, PVT1, ENSG00000253266, DNAI1, FAM219A, VCP, UBQLN1, UBQLN1-AS1, MSANTD3, GSN, TBL1X, ENSG00000279155, RNU6-383P, SMIM9, CLIC2, MTHFR, CFAP107, AL031293.1, UBR4, LAPTM5, KHDRBS1, PSMB2, STK40, MRPS15,
ENSG00000235549, LOC107984948, DYNLT4, BTBD19, ENSG00000290041, MMACHC, CCDC163, ENSG00000290081, NFIA-AS1, ATG4C, MIER1, DNASE2B, ENSG00000284882, ENSG00000267561, RN7SKP123, DNTTIP2, SORT1, EPS8L3, LRIG2, LRIG2-DT, NRAS, ATP1A1-AS1, MRPS21, CDC42SE1, LYSMD1,
ENSG00000163156, ILF2, CRTC2, KCNN3, KHDC4, PRCC, IFI16, AIM2, CD84, MPZ, FCRLA, FCRLB, SCYL3, PRDX6-AS1, MR1, ENSG00000289573, NIBAN1, IVNS1ABP, ENSG00000273004, TPR, ODR4, RPS6KC1, ENSG00000213033, ENSG00000289962, AL160004.1,
SIPA1L2, LINC01132, ENSG00000289377, ENSG00000258082, GNG4, LGALS8, LGALS8-AS1, COX20, BX323046.2, GCSAML, OR2T10, PITRM1, LOC107984195, ENSG00000291045, GDI2, AL596094.1, ENSG00000238266, LINC00706, ENSG00000285845, AL355870.1, AL513128.3, ARHGAP21, GPR158, ENSG00000289350, ENSG00000271220,
ZNF438, HMGB1P7, ENSG00000223910, AC069547.2, MIR3924, JMJD1C, SRGN, NUDT13, RN7SL284P, ACTA2, IFIT3, ENTPD1-AS1, OLMALINC, ENSG00000289301, PPRC1, ENSG00000166272, MIR1307, GPAM, UROS, TALDO1, CD151, OR2AG2, ENSG00000255159, TMEM41B, AC011092.3,
LOC124902629, ENSG00000289919, BMAL1, ENSG00000290083, C11orf58, NAV2-AS3, BBOX1, DCDC1, ENSG00000255427, IFTAP, RAG2, ALKBH3-AS1, AC087521.3, PSMC3, LPXN, ZFP91, ENSG00000255073, LOC102723575, ROM1, EML3, WDR74, RNU2-2, PLAAT4, SLC25A45, ENSG00000290057,
ENSG00000289259, ENSG00000290061, ENSG00000179038, AP001885.2, FADD, ENSG00000256347, P2RY6, ENSG00000288853, AP003086.1, ENSG00000254699, SLC36A4, UBE4A, USP2-AS1, MIR100HG, OR8G7P, OR8B8, NINJ2, LINC00942, TSPAN9, CHD4, ENSG00000285238, MIR141, MIR200C, U47924.1, NECAP1,
ENSG00000279865, CMAS, AC022509.4, ENSG00000255968, RESF1, ENSG00000255760, AC016957.2, SCAF11, ENSG00000289046, ENSG00000257906, AC074029.3, TMT1B, AC034102.8, SPRYD4, STAT6, BEST3, GLIPR1L2, GLIPR1, AC084365.1, LINC02410, MIR1827, UQCC6, TXNRD1, CORO1C, RNFT2,
BICDL1, RNU4-2, LOC124903037, OGFOD2, ABCB9, ENSG00000256028, SBNO1, SBNO1-AS1, MIR8072, AC117373.2, LCP1, LINC00434, LINC00355, AL160254.1, AL137781.1, HNRNPC, METTL3, TRAJ12, TRAJ11, TRAJ10, TRAJ6, TRAJ5, ENSG00000289757, STXBP6, AL356756.1,
SCFD1, NUBPL, ENSG00000257155, MBIP, AL132857.1, LINC02331, ARID4A, PSMA3-AS1, GPX2, ENSG00000289180, MIDEAS, LINC01629, AHSA1, VIPAS39, STON2, AL049775.3, GALC, AL133467.2, GABRB3, ENSG00000280396, RPUSD2, MAPK6, MAPK6-DT, RPS13P8, AC018904.2,
ENSG00000259265, ARIH1, ENSG00000261423, NRG4, ENSG00000279235, CPEB1, CPEB1-AS1, DET1, AC021422.1, LINC01585, CHD2, MIR3175, ENSG00000251209, PCSK6, PCSK6-AS1, LUC7L, PGAP6, RPL23AP5, JPT2, SRRM2-AS1, AC010333.3, SULT1A2, HIRIP3, INO80E, GDPD3,
FBXL19, FBXL19-AS1, PHKB, ITFG1, AC109462.1, CPNE2, AC040174.2, ENSG00000260851, TK2, CKLF, CKLF-CMTM1, AP1G1, ATXN1L, IST1, ENSG00000261471, AC093519.2, LOC101928708, ENSG00000260498, BANP, ANKRD11-AS2, WDR81, MIR22HG, PAFAH1B1, CAMKK1, FGF11,
AC005703.2, ALDH3A2, AC004702.1, MAP2K3, AC129926.2, WSB1, MIR4522, PHF12, AC005899.8, AC015911.2, SLFN14, MIR4734, AC006449.6, ENSG00000234477, KCNH4, ATP6V0A1, VAT1, ENSG00000267604, ENSG00000267446, RN7SKP14, MIR142, TSPOAP1-AS1, CLTC, AC091271.1, AC005828.4,
ICAM2, ENSG00000271779, ENSG00000289587, PRO1804, RECQL5, SAP30BP, UNK, MIR4738, ENSG00000267518, ST6GALNAC1, AC139149.1, P4HB, SLC16A3, MYL12A, AP005329.3, RPL23AP77, SS18, ENSG00000267101, ENSG00000280098, NEDD4L, CYB5A, PLPP2, CIRBP, AC005256.1, ATP8B3,
GNA15-DT, ENSG00000252408, ENSG00000266959, ENSG00000279590, FEM1A, AC005523.1, ENSG00000266913, TPM4, AC123912.2, ENSG00000289845, NUMBL, COQ8B, CALM3, PPP5D1P, AP2S1, ENSG00000278999, CARD8, CARD8-AS1, LOC105372432, ATF5, KLKP1, ZNF649, ZNF613, ZNF350, ZNF614,
RPS9, AC245052.1, AC010327.5, AC010327.7, TMEM150B, E2F6, NBAS, RN7SKP168, DNAJC27, DNAJC27-AS1, AC013472.2, YPEL5, LINC03063, CCDC88A, CCT4, MDH1, WDPCP, SPRED2, ENSG00000214533, LINC01888, SMANTIS, PCBP1-AS1, ENSG00000289615, IL18RAP, TSLIG2,
ENSG00000272994, IL1A, PAX8, SFT2D3, GPR148, PLEKHB2, NCKAP5-AS2, ENSG00000276706, LOC124900532, AC104777.1, AC008063.2, PPIG, AC074286.1, AC079305.1, STAT4-AS1, HECW2-AS1, ADAM23, AC083900.1, LOC105373854, AC122136.1, ENSG00000233143, FAM124B, SCYGR1, PTMA, ENSG00000289018,
RNA5SP122, TRIB3, ENSG00000279164, XKR7, XPOTP1, AL035420.1, NORAD, SRC, ZNF335, AL031666.3, LOC101927377, ENSG00000289329, ENSG00000287335, SNAP23P1, PELATON, RIPOR3-AS1, ZNF217, CASS4, LOC105372703, SAMSN1, AJ009632.2, GRIK1-AS3, ENSG00000159216, SETD4, KRTAP12-1,
SUMO3, UFD1, CDC45, GNB1L, RTL10, ENSG00000289960, TANGO2, DGCR6L, AC007663.3, AC007731.3, LOC107985532, MIR301B, MIR130B, RNA5SP493, ZNRF3-AS1, PISD, ENSG00000288777, AL022313.2, TXN2, MICALL1, PHF5A, ACO2, BHLHE40-AS1, GHRL, CCDC174,
RNU6-454P, ANKRD28, ARPP21-AS1, MLH1, EPM2AIP1, AC006058.3, C3orf86P, CCRL2, CCR5AS, MAP4, TREX1, PBRM1, SELENOK, ENSG00000289063, ARL6IP5, RNU1-62P, GBE1, CLDND1, CLDND1-AS1, ENSG00000242759, MYH15, LINC00488, AC063923.2, AC117430.1, QTRT2,
CCDC191, ENSG00000244157, CD80, HACD2, ENSG00000239523, ENSG00000229048, ATP2C1, ENSG00000250129, UBA5, AC117383.1, ZBTB38, ENSG00000279320, ENSG00000290079, MTND4LP10, ENSG00000242178, NAP1L5P1, SST, SDHAP2, LOC100129344, CPEB2, CPEB2-DT, LOC105374524, ENSG00000286212, AC079772.1, TLR6,
RHOH, UCHL1, UCHL1-DT, ENAM, PPBPP2, AC112253.1, RMP24P1, SPP1, SMARCAD1, SMARCAD1-DT, EIF4E, ENSG00000248161, AC096577.1, GAR1, GAR1-DT, ENSG00000243280, EXOSC9, LINC02615, AC078850.2, SCOC, LINC01098, IRF2, AC084871.1, ENSG00000249539, LINC02212,
RNA5SP180, AC026785.3, AC008964.1, OXCT1, PDE4D, ENSG00000248884, F2RL2, ENSG00000251513, GIN1, PPIP5K2, ARL14EPL, ENSG00000249312, LINC02863, SEC24A, STING1, PSD2-AS1, LARS1, TCERG1, FBXO38, ENSG00000247199, RNU6-732P, CSNK1A1, LINC02159, LOC102546299, AC091820.2,
LINC01366, ENSG00000288615, ATP6V0E1, UIMC1, CANX, ENSG00000233937, TGILR, RREB1, ENSG00000234261, ENSG00000287626, ENSG00000232947, NUP153, ENSG00000272269, ABT1, VN1R13P, H2BC11, H2AC11, ENSG00000289467, ENSG00000290051, MAS1L, HCG20, ENSG00000222895, CSNK2B, GPANK1, CLIC1,
TAF11, SRSF3, PI16, RPL7L1, ENSG00000219222, ENSG00000231881, RPL36P10, RNU6-411P, LCAL1, CYB5R4, TBX18, LINC02535, ENSG00000284999, PRDM1, RNY3P11, AL355881.1, ENSG00000290029, LOC124901407, AHI1, AHI1-DT, ENSG00000220412, AL591468.2, ENSG00000257065, SF3B5, RNA5SP222,
ENSG00000236591, ENSG00000274903, ZFAND2A, ZFAND2A-DT, COXFA4, AC007029.1, MACC1, GIRGL, IGF2BP3, HIBADH, MTURN, SUGCT-AS1, LOC124901619, VOPP1, ENSG00000232756, CDK14, GNGT1, FBXL13, NFE4, NAPEPLD, AC005050.3, LINC02577, ING3, ASB15-AS1, RNU6-11P,
ENSG00000224897, ENSG00000289434, ENSG00000242162, AHCYL2, CHCHD3, RNU6-92P, AKR1B10, TMEM140, CYREN, AC083862.2, TBXAS1, OR9A4, ENSG00000188707, LINC00996, AC100810.3, ENSG00000255144, MIR3926-1, MIR3926-2, DMTN, AC107373.3, LOC100130612, AC137579.1, ENSG00000289853, AC013701.2, LINC02984,
RP1, OTUD6B, OTUD6B-AS1, CFAP418, CFAP418-AS1, RPS23P1, ENSG00000202360, AC012564.1, ENSG00000251003, ENSG00000253819, RN7SKP155, AC135166.1, LINC00964, LOC105375743, MIR1207, ASAP1, MIR7848, SLC45A4, AC067930.3, SACK1H, MIR4664, OPLAH, EXOSC4, AC109322.1, ENSG00000290230,
ZNF7, AL137071.1, APTX, NFX1, ENSG00000279489, BANCR, ZFAND5, TMC1, ANXA1, ZNF169, TRMO, AL499604.1, AL390962.1, SUSD1, ENSG00000225513, RN7SL430P, HDHD3, TRAF1, AL513122.2, MED27, LINC02846, SSNA1, ANAPC2, SLC25A6, ENSG00000289959,
PHEX, DUSP21, AL034397.2, MIR223HG, XIST, ENSG00000278039, FTX, SRPX2, ENSG00000223546, CHCHD2P1, PABIR3, ARHGEF6, RN7SL697P
